microRNA set: Lipid Metabolism
Species: Mus musculus
Database: miEAA, MNDR mature

microRNAs (1):
mmu-miR-181a-5p
